Set: NADH
Species: Homo sapiens
Database: Harmonizome dataset DrugBank Drug Targets
Description: A coenzyme found in all living cells; consists of two nucleotides joined through their 5'-phosphate groups, with one nucleotide containing an adenine base and the other containing nicotinamide. (Chemical Entities of Biological Interest Ontology, CHEBI_16908)
Link: http://www.drugbank.ca/drugs/DB00157
Set type: drug
Association: protein-drug associations by manual literature curation
Measurement: association by literature curation

Genes (141):
- NDUFA9 (NADH:ubiquinone oxidoreductase subunit A9)
- XDH (xanthine dehydrogenase)
- GLUD1 (glutamate dehydrogenase 1)
- ADH1A (alcohol dehydrogenase 1A (class I), alpha polypeptide)
- CDO1 (cysteine dioxygenase type 1)
- NDUFA11 (NADH:ubiquinone oxidoreductase subunit A11)
- QDPR (quinoid dihydropteridine reductase)
- CYP17A1 (cytochrome P450 family 17 subfamily A member 1)
- NDUFV2 (NADH:ubiquinone oxidoreductase core subunit V2)
- NDUFA10 (NADH:ubiquinone oxidoreductase subunit A10)
- ALDH3A1 (aldehyde dehydrogenase 3 family member A1)
- IMPDH2 (inosine monophosphate dehydrogenase 2)
- BDH1 (3-hydroxybutyrate dehydrogenase 1)
- TYR (tyrosinase)
- AASS (aminoadipate-semialdehyde synthase)
- DLD (dihydrolipoamide dehydrogenase)
- NDUFC2 (NADH:ubiquinone oxidoreductase subunit C2)
- NDUFA6 (NADH:ubiquinone oxidoreductase subunit A6)
- ME3 (malic enzyme 3)
- HSD11B2 (hydroxysteroid 11-beta dehydrogenase 2)
- ADH1B (alcohol dehydrogenase 1B (class I), beta polypeptide)
- PDHA1 (pyruvate dehydrogenase E1 subunit alpha 1)
- NDUFA8 (NADH:ubiquinone oxidoreductase subunit A8)
- ME2 (malic enzyme 2)
- NDUFS3 (NADH:ubiquinone oxidoreductase core subunit S3)
- NDUFS8 (NADH:ubiquinone oxidoreductase core subunit S8)
- AKR1B1 (aldo-keto reductase family 1 member B)
- UGDH (UDP-glucose 6-dehydrogenase)
- HSD3B2 (hydroxy-delta-5-steroid dehydrogenase, 3 beta- and steroid delta-isomerase 2)
- ALDH3B1 (aldehyde dehydrogenase 3 family member B1)
- LDHAL6B (lactate dehydrogenase A like 6B)
- PYCR1 (pyrroline-5-carboxylate reductase 1)
- HSD17B1 (hydroxysteroid 17-beta dehydrogenase 1)
- COXFA4 (cytochrome c oxidase associated subunit FA4)
- AKR1C2 (aldo-keto reductase family 1 member C2)
- HMOX1 (heme oxygenase 1)
- AMT (aminomethyltransferase)
- H6PD (hexose-6-phosphate dehydrogenase/glucose 1-dehydrogenase)
- MDH2 (malate dehydrogenase 2)
- NDUFS1 (NADH:ubiquinone oxidoreductase core subunit S1)
- ALDH6A1 (aldehyde dehydrogenase 6 family member A1)
- AKR1A1 (aldo-keto reductase family 1 member A1)
- GSR (glutathione-disulfide reductase)
- ADH6 (alcohol dehydrogenase 6 (class V))
- GFUS (GDP-L-fucose synthase)
- HSD17B2 (hydroxysteroid 17-beta dehydrogenase 2)
- NDUFC1 (NADH:ubiquinone oxidoreductase subunit C1)
- NDUFB1 (NADH:ubiquinone oxidoreductase subunit B1)
- MDH1 (malate dehydrogenase 1)
- ACADS (acyl-CoA dehydrogenase short chain)
- NDUFA5 (NADH:ubiquinone oxidoreductase subunit A5)
- NDUFB4 (NADH:ubiquinone oxidoreductase subunit B4)
- PDHA2 (pyruvate dehydrogenase E1 subunit alpha 2)
- NDUFA12 (NADH:ubiquinone oxidoreductase subunit A12)
- IMPDH1 (inosine monophosphate dehydrogenase 1)
- ALDH1B1 (aldehyde dehydrogenase 1 family member B1)
- NDUFB8 (NADH:ubiquinone oxidoreductase subunit B8)
- HSD17B4 (hydroxysteroid 17-beta dehydrogenase 4)
- LDHAL6A (lactate dehydrogenase A like 6A)
- HSD17B3 (hydroxysteroid 17-beta dehydrogenase 3)
- ALDH7A1 (aldehyde dehydrogenase 7 family member A1)
- AKR1C4 (aldo-keto reductase family 1 member C4)
- NDUFB5 (NADH:ubiquinone oxidoreductase subunit B5)
- DHFR (dihydrofolate reductase)
- DLAT (dihydrolipoamide S-acetyltransferase)
- NQO2 (N-ribosyldihydronicotinamide:quinone dehydrogenase 2)
- GLUD2 (glutamate dehydrogenase 2)
- HADHA (hydroxyacyl-CoA dehydrogenase trifunctional multienzyme complex subunit alpha)
- NDUFV3 (NADH:ubiquinone oxidoreductase subunit V3)
- AKR1C3 (aldo-keto reductase family 1 member C3)
- HADH (hydroxyacyl-CoA dehydrogenase)
- HIBADH (3-hydroxyisobutyrate dehydrogenase)
- HSD17B7 (hydroxysteroid 17-beta dehydrogenase 7)
- NDUFA3 (NADH:ubiquinone oxidoreductase subunit A3)
- NDUFA7 (NADH:ubiquinone oxidoreductase subunit A7)
- DHCR7 (7-dehydrocholesterol reductase)
- PYCR2 (pyrroline-5-carboxylate reductase 2)
- NDUFS2 (NADH:ubiquinone oxidoreductase core subunit S2)
- ADH7 (alcohol dehydrogenase 7 (class IV), mu or sigma polypeptide)
- SORD (sorbitol dehydrogenase)
- NDUFS6 (NADH:ubiquinone oxidoreductase subunit S6)
- HSD17B8 (hydroxysteroid 17-beta dehydrogenase 8)
- LDHC (lactate dehydrogenase C)
- HMGCR (3-hydroxy-3-methylglutaryl-CoA reductase)
- HSD3B1 (hydroxy-delta-5-steroid dehydrogenase, 3 beta- and steroid delta-isomerase 1)
- MSMO1 (methylsterol monooxygenase 1)
- PHGDH (phosphoglycerate dehydrogenase)
- CYP4A11 (cytochrome P450 family 4 subfamily A member 11)
- MTHFD1 (methylenetetrahydrofolate dehydrogenase, cyclohydrolase and formyltetrahydrofolate synthetase 1)
- MTHFD2 (methylenetetrahydrofolate dehydrogenase (NADP+ dependent) 2, methenyltetrahydrofolate cyclohydrolase)
- ALDH1A3 (aldehyde dehydrogenase 1 family member A3)
- NDUFB2 (NADH:ubiquinone oxidoreductase subunit B2)
- BLVRA (biliverdin reductase A)
- HPGD (15-hydroxyprostaglandin dehydrogenase)
- NDUFB6 (NADH:ubiquinone oxidoreductase subunit B6)
- ALDH3A2 (aldehyde dehydrogenase 3 family member A2)
- CYB5R3 (cytochrome b5 reductase 3)
- PDHB (pyruvate dehydrogenase E1 subunit beta)
- NDUFAB1 (NADH:ubiquinone oxidoreductase subunit AB1)
- HSD11B1 (hydroxysteroid 11-beta dehydrogenase 1)
- NDUFA2 (NADH:ubiquinone oxidoreductase subunit A2)
- LDHB (lactate dehydrogenase B)
- IDH3B (isocitrate dehydrogenase (NAD(+)) 3 non-catalytic subunit beta)
- NDUFA13 (NADH:ubiquinone oxidoreductase subunit A13)
- NDUFB10 (NADH:ubiquinone oxidoreductase subunit B10)
- ALDH2 (aldehyde dehydrogenase 2 family member)
- RDH5 (retinol dehydrogenase 5)
- ALDH1A1 (aldehyde dehydrogenase 1 family member A1)
- EHHADH (enoyl-CoA hydratase and 3-hydroxyacyl CoA dehydrogenase)
- GAPDH (glyceraldehyde-3-phosphate dehydrogenase)
- GAPDHS (glyceraldehyde-3-phosphate dehydrogenase, spermatogenic)
- NDUFB7 (NADH:ubiquinone oxidoreductase subunit B7)
- ADH5 (alcohol dehydrogenase 5 (class III), chi polypeptide)
- ADH4 (alcohol dehydrogenase 4 (class II), pi polypeptide)
- GPD1 (glycerol-3-phosphate dehydrogenase 1)
- ME1 (malic enzyme 1)
- ALDH5A1 (aldehyde dehydrogenase 5 family member A1)
- IDH3G (isocitrate dehydrogenase (NAD(+)) 3 non-catalytic subunit gamma)
- ALDH9A1 (aldehyde dehydrogenase 9 family member A1)
- NDUFS7 (NADH:ubiquinone oxidoreductase core subunit S7)
- NDUFA1 (NADH:ubiquinone oxidoreductase subunit A1)
- OGDH (oxoglutarate dehydrogenase)
- BLVRB (biliverdin reductase B)
- NDUFV1 (NADH:ubiquinone oxidoreductase core subunit V1)
- ALDH4A1 (aldehyde dehydrogenase 4 family member A1)
- IDH3A (isocitrate dehydrogenase (NAD(+)) 3 catalytic subunit alpha)
- NSDHL (NAD(P) dependent 3-beta-hydroxysteroid dehydrogenase NSDHL)
- ADH1C (alcohol dehydrogenase 1C (class I), gamma polypeptide)
- NDUFS4 (NADH:ubiquinone oxidoreductase subunit S4)
- NDUFB9 (NADH:ubiquinone oxidoreductase subunit B9)
- ALDH3B2 (aldehyde dehydrogenase 3 family member B2)
- AKR1C1 (aldo-keto reductase family 1 member C1)
- NDUFS5 (NADH:ubiquinone oxidoreductase subunit S5)
- HSD17B10 (hydroxysteroid 17-beta dehydrogenase 10)
- NDUFB3 (NADH:ubiquinone oxidoreductase subunit B3)
- ALDH1A2 (aldehyde dehydrogenase 1 family member A2)
- HMOX2 (heme oxygenase 2)
- COXFA4L2 (cytochrome c oxidase hypoxia associated subunit FA4L2)
- LDHA (lactate dehydrogenase A)
- NNT (nicotinamide nucleotide transhydrogenase)
- AOX1 (aldehyde oxidase 1)
